2-Hydroxyglutaric aciduria
Homo sapiens, Enrichr library Rare Diseases AutoRIF ARCHS4 Predictions

Set type: genes associated with a disease
Resource: https://amp.pharm.mssm.edu/geneshot/

Genes (200):
ABL1, ABLIM3, ACADVL, ACAP3, ACO2, ACSM5, ACTN4, ADCY6, ADD1, AGPAT3, AKT1, ALDH1L1, ALDH4A1, ANAPC2, ANKRD52, AP2B1, AP3D1, ARHGAP35, ARHGEF17, ATN1, ATP2A2, ATRN, BCAR1, BOK, CD151,
CD81, CDC42BPB, CDC42EP1, CENPB, CEP170B, CHPF, CLIP2, CLPTM1, CLUH, CNOT12, COBL, CRAT, CTIF, CTNNA1, CUEDC1, CYP2C9, DAB2IP, DAG1, DAPK3, DCTN1, DDR1, DGCR2, DKK3, DLST, DPYS,
DVL1, DVL3, DYNC1H1, ECE1, EIF4G1, EPAS1, EPHX1, EPN1, ERF, ESRRA, EXOC7, FAM168A, FAM168B, FLII, GANAB, GBF1, GNA11, GPC1, GPR107, GPT, H6PD, HDLBP, HHATL, HJV, HPR,
HSD17B6, INF2, INPPL1, INTS1, KIF13A, KIF1C, KLC2, LAMB2, LDHD, LMNA, LRP1, LRP5, LTBP3, MAN1B1, MAN2C1, MAOB, MAP3K6, MAP4, MAPK8IP3, MAST2, MEGF8, MFN2, MGAT4B, MICAL3, MINK1,
MPRIP, MRC2, MTCL2, MTSS2, MYO18A, MYO1C, NACC2, NCOR2, NDRG2, NDST1, NEURL4, NFE2L1, NFIC, NFIX, NHERF2, NIBAN2, NPLOC4, NRBP2, NUCB1, NUMA1, OGDH, PACS2, PACSIN3, PC, PCDHGC3,
PDE4DIP, PGM1, PHLDB1, PIP5K1C, PKD1, PKD1P1, PLXNA1, PLXNB2, PLXNB3, PPP1R12C, PPP1R3C, PRKACA, PRR12, PRRC2A, PRRC2B, PTPA, PTPN23, RAB11FIP5, RAI1, RP11-958N24.1, RP5-966M1.6, RUSF1, SBF1, SCAF1, SCRIB,
SDF4, SEC14L2, SEC61A1, SELENON, SETD7, SGSM2, SH3PXD2A, SHISA4, SIN3B, SKI, SLC12A4, SLC20A2, SLC41A1, SLC4A2, SMG5, SMTN, SNTA1, SNX33, SPEG, SPTAN1, SPTBN1, STBD1, STRN4, SUPT6H, SYNPO,
TAOK2, TBC1D9B, TEAD1, TEF, TIMP2, TMEM184B, TMEM259, TMEM63B, TNRC18, TNS2, TOM1L2, TPCN1, TSC2, TSPAN9, UPF1, VEGFA, WDR6, ZBTB47, ZC3H7B, ZCCHC24, ZDHHC8, ZHX3, ZNF358, ZNF865, ZSWIM8
